Organism: Homo sapiens
Source: Enrichr library Rummagene kinases
Set type: gene sets mined from supplementary tables of open-access papers
Resource: https://rummagene.com/

Genes (149):
AAAS AACS ACTA1 ACTR3B ADIPOR2 ANTXR2 APOLD1 ARFGEF3 ARHGAP25 ARHGAP26 ARHGEF6 ASAP1 ATP11B AUH BABAM2 BBS9 BOC CACHD1 CC2D2A CCDC107 CDH23 CDHR3 CEP104 CEP78 CGRRF1
CLASP2 CLEC2L CMPK2 COG2 CPSF7 CREG1 CTDP1 CTIF CYCS DAAM2 DDI2 DDX55 DHX9 DICER1 DNAH14 DROSHA DTX4 ELL2 ELMO2 ELMOD2 EPB41L1 ERCC6L2 FAM20C FBXL4 FBXW7
FCHO2 FERMT3 FMN1 FRYL GCNT2 GMIP GMPR GNPDA1 GOLGA3 GPATCH8 GSE1 HMGXB3 IFT54 IKBKB IKZF1 INPP4B INTS6L IRAG2 JARID2 KYNU LAMA3 LTN1 LYPLAL1 LYRM9 MAMDC2
MAP2K5 MAPRE2 MAST4 MBD5 MED15 MED24 MEGF8 METTL16 MTA3 MTAP MTM1 NAA16 NFIB NIPAL3 NLRC5 NPEPPS NUP155 NVL OBP2A OBP2B ORC4 OSBPL10 PDPR PHF12 PHF14
PITPNM1 POLA1 PPP1R12A PREX1 PTBP2 PTPRE PXK RAB3IP RASA1 RBM33 RC3H2 RERE RIMKLB RMC1 RNASEH2B RPL5 RSPH1 RXRA SDCCAG8 SELENON SERINC5 SFPQ SFXN1 SH3PXD2B SLC36A4
SLC38A12 SMC5 SNX1 SORL1 ST3GAL4 SYCP2 TARBP1 TFAP2A TMEM181 TNIP2 TPR TRAPPC10 TSR1 TTC3 TTC32 TTC38 UCP2 VPS8 WDR5 YBX3 ZBTB40 ZC3H7A ZEB1 ZFAT

Gene list: PMC3631769-srep01689-s2.xls-S22 NBS-HER2 Prm-Gene ERBB2
Study: PMC3631769
